regulation of muscle cell differentiation
Sus scrofa, Gene Ontology annotations

Any process that modulates the frequency, rate or extent of muscle cell differentiation.

Identifier: GO:0051147
Parent terms: is a regulation of cell differentiation
Regulates: regulates muscle cell differentiation
Child terms with annotated genes: negative regulation of muscle cell differentiation (31); positive regulation of muscle cell differentiation (31); regulation of smooth muscle cell differentiation (20); regulation of striated muscle cell differentiation (38)
Aspect: biological process
Evidence codes: IEA electronic annotation; IMP mutant phenotype; ISS sequence or structural similarity

Genes annotated directly (2):
- IGF2 (insulin like growth factor 2): involved in, ISS
- AKIRIN2 (akirin 2): involved in, IMP PMID:25686036; IMP PMID:28327665

Genes annotated directly: involved in, IEA (4):
- MEGF10 (multiple EGF like domains 10)
- MYOCD (myocardin)
- OR10J5
- SUPT6H (SPT6 homolog, histone chaperone and transcription elongation factor)

Further genes annotated to more specific terms (60):
- MMP14 (matrix metallopeptidase 14)
- BHLHE41 (basic helix-loop-helix family member e41)
- SOX6 (SRY-box transcription factor 6)
- MYF6 (myogenic factor 6)
- PIEZO1 (piezo type mechanosensitive ion channel component 1)
- GPER1 (G protein-coupled estrogen receptor 1)
- SHH (sonic hedgehog signaling molecule)
- SHOX2 (SHOX homeobox 2)
- MAML1 (mastermind like transcriptional coactivator 1)
- MDM2 (MDM2 proto-oncogene)
- EDN1 (endothelin 1)
- SMAD4 (SMAD family member 4)
- NFATC2 (nuclear factor of activated T cells 2)
- CYP26B1 (cytochrome P450 family 26 subfamily B member 1)
- DNMT1 (DNA methyltransferase 1)
- EREG (epiregulin)
- RBPMS2 (RNA binding protein, mRNA processing factor 2)
- TCF23 (transcription factor 23)
- MYF5 (myogenic factor 5)
- HDAC5 (histone deacetylase 5)
- PTBP1 (polypyrimidine tract binding protein 1)
- FRMD4B (FERM domain containing 4B)
- ZBED6 (zinc finger BED-type containing 6)
- EFEMP2 (EGF containing fibulin extracellular matrix protein 2)
- PROX1 (prospero homeobox 1)
- SOD2 (superoxide dismutase 2)
- NFATC1 (nuclear factor of activated T cells 1)
- CTH (cystathionine gamma-lyase)
- MECP2 (methyl-CpG binding protein 2)
- HEY2 (hes related family bHLH transcription factor with YRPW motif 2)
- FOXO4 (forkhead box O4)
- HEY1 (hes related family bHLH transcription factor with YRPW motif 1)
- SIK1 (salt inducible kinase 1)
- CCN3 (cellular communication network factor 3)
- DKK1 (dickkopf WNT signaling pathway inhibitor 1)
- BMP2 (bone morphogenetic protein 2)
- DLL1 (delta like canonical Notch ligand 1)
- RBM24 (RNA binding motif protein 24)
- BMP10 (bone morphogenetic protein 10)
- FZD7 (frizzled class receptor 7)
- NKX2-5 (NK2 homeobox 5)
- ENG (endoglin)
- ARRB2 (arrestin beta 2)
- SMYD1 (SET and MYND domain containing 1)
- GSK3A (glycogen synthase kinase 3 alpha)
- MESP1 (mesoderm posterior bHLH transcription factor 1)
- MYOG (myogenin)
- NFATC3 (nuclear factor of activated T cells 3)
- MYOD1 (myogenic differentiation 1)
- ID2 (inhibitor of DNA binding 2)
- BHLHA15 (basic helix-loop-helix family member a15)
- NOTCH1 (notch receptor 1)
- PDGFB (platelet derived growth factor subunit B)
- NOTCH4 (notch receptor 4)
- ACTN3 (actinin alpha 3)
- ATP11A (ATPase phospholipid transporting 11A)
- FBXO22 (F-box protein 22)
- TGFB1 (transforming growth factor beta 1)
- MEF2C (myocyte enhancer factor 2C)
- RPL3L (ribosomal protein L3 like)
